Gene list: regulation of phosphatidylinositol 3-kinase signaling
Species: Homo sapiens
Database: Harmonizome dataset GO Biological Process Annotations
Description: Any process that modulates the frequency, rate or extent of signal transduction mediated by the phosphatidylinositol 3-kinase cascade. (Gene Ontology, GO_0014066)
Link: http://amigo.geneontology.org/amigo/term/GO:0014066
Set type: biological process
Association: gene-biological process associations from curated gene annotations
Measurement: association by literature curation

Genes (71):
STAMBP, PTPN6, IGF1, KLF4, FGFR1, NEDD4, FYN, GPER1, PDGFA, PPARD, CSF3, PDGFRB, DIPK2A, PTK2, JAK2, NKX3-1, GH1, F2R, ERBB3, PDGFB, KDR, F2RL1, PRR5L, PIK3AP1, FGR,
UNC5B, ENTPD5, TSC2, WNT16, SERPINE2, TWIST1, CBL, PDGFRA, PTEN, PIK3IP1, FLT1, KIT, RELN, PRR5, AGT, SERPINA12, RASGRP1, PLXNB1, NCOR1, PTPN13, TGFB2, ANGPT1, CD28, CCL5, NHERF2,
HCST, TEK, CAT, SOX9, MYDGF, SEMA4D, NHERF1, MYOC, ADORA3, HAX1, FLT3, RARA, NTRK2, PPP1R16B, HGF, DAB2IP, F2, INS, SELP, FBXL2, UBE3A
